HPCA (Homo sapiens): relations recorded in curated interaction databases

HPCA interacts with ABHD6 (BioGRID) [PMID 33961781]; ANKRD33B (BioGRID) [PMID 33961781]; C1QTNF2 (IntAct/BioGRID) [PMID 32296183]; CKMT1A (IntAct/BioGRID) [PMID 32296183]; CKMT1B (IntAct/BioGRID) [PMID 32296183]; CREM (IntAct/BioGRID) [PMID 32296183]; CST3 (BioGRID) [PMID 33961781]; DGUOK (IntAct/BioGRID) [PMID 26186194, 28514442, 33961781]; DHDDS (BioGRID) [PMID 33961781]; DNAAF2 (IntAct/BioGRID) [PMID 26186194, 28514442, 33961781]; DTX2 (IntAct/BioGRID) [PMID 32296183, 33961781]; GATA5 (IntAct/BioGRID) [PMID 32296183]; GPM6A (BioGRID) [PMID 33961781]; HAX1 (IntAct/BioGRID) [PMID 26186194, 28514442, 33961781]; HPCAL1 (BioGRID) [PMID 33961781]; IL36RN (IntAct/BioGRID) [PMID 32296183]; INPPL1 (IntAct) [PMID 31585087]; IRAK4 (BioGRID) [PMID 36736316]; MAP3K10 (BioGRID) [PMID 9427749, 33961781]; MAP3K11 (BioGRID) [PMID 36736316]; MAP3K21 (BioGRID) [PMID 33961781, 36736316]; MAP3K9 (BioGRID) [PMID 33961781, 36736316]; MLLT10 (IntAct/BioGRID) [PMID 32296183]; MYDGF (IntAct/BioGRID) [PMID 32296183]; NAIP (BioGRID/HPRD) [PMID 10899114].
HPCA interacts with NCALD (BioGRID) [PMID 33961781]; NMT1 (BioGRID/HPRD) [PMID 8360179, 33961781]; NMT2 (BioGRID) [PMID 33961781]; NUFIP1 (IntAct/BioGRID) [PMID 26186194, 28514442, 33961781]; PRR35 (IntAct/BioGRID) [PMID 32296183]; PUSL1 (BioGRID) [PMID 33961781]; SLC16A3 (IntAct/BioGRID) [PMID 32296183]; STAT3 (IntAct) [PMID 31585087]; TEPSIN (IntAct/BioGRID) [PMID 32296183]; TEX101 (IntAct) [PMID 30097533]; TP53 (BioGRID) [PMID 23443559]; TPP2 (BioGRID) [PMID 33961781]; TXNRD3 (BioGRID) [PMID 33961781]; UQCRB (IntAct/BioGRID) [PMID 32296183]; VWC2 (IntAct/BioGRID) [PMID 32296183].